CARD16 (Homo sapiens): relations recorded in MSigDB transcription factor motif sets

CARD16 has its expression controlled by ETV4; MAF; MYB; TFDP1.